nucleotide-excision repair factor 2 complex
Schizosaccharomyces pombe, Gene Ontology annotations

One of several protein complexes involved in nucleotide-excision repair; possesses damaged DNA binding activity. In S. cerevisiae, it is composed of Rad4p and Rad23p.

Identifier: GO:0000111
Synonyms: NEF2 complex
Parent terms: is a nucleotide-excision repair complex
Aspect: cellular component
Evidence codes: IBA biological aspect of ancestor

Genes annotated directly (2):
- rhp41 (DNA repair protein Rhp41): part of, IBA
- rhp42 (DNA repair protein Rhp42): part of, IBA
